# FAD-dependent pyridine nucleotide-disulphide oxidoreductase

Organism: Homo sapiens
Source: Harmonizome dataset InterPro Predicted Protein Domain Annotations
Set type: protein domain
Association: protein-protein domain associations by sequence similarity to domain signatures
Measurement: association by computational motif search

Genes (10):
DLD, GSR, AIFM3, AIFM2, TXNRD3, TXNRD1, MTO1, TXNRD2, PYROXD1, AIFM1

Link: https://www.ebi.ac.uk/interpro/entry/IPR013027
